Organism: Homo sapiens
Source: DIANA-TarBase v9 (part 2 of 3)

Targets supported by HITS-CLIP, continued:
ENSG00000285932, KCTD9, ELOVL4, POU6F1, SLC30A5, ARFGEF3, MAGEF1, RNF214, CST3, SFT2D1, MORC3, COL6A2, ZNF816, PRKAA1, LMO4, SOX5, ELAVL1, KCNA4, CDH10, LSM11, BIRC5, NECTIN1, CC2D1B, TRPC4AP, PHACTR2,
ACAN, PDK4, DAGLB, PACSIN3, LAMTOR3, PHLPP1, TM9SF3, SOCS2, ENSG00000282034, ZNF667, LMF2, KIAA0930, NOP58, HERC1, PITPNM1, RCAN2, MAT2B, TMEM165, PHGDH, TPPP, RPL21, ENSG00000272410, ROGDI, ERLIN1, GPAT3,
PHLDB2, ADGRL1, SMG5, BRCA2, ZNF408, FAM47E-STBD1, HSPA12A, TGIF2, CBFA2T3, FGD1, BRF2, WDR19, ATP6V1G1, PAXBP1, ZNF780B, ATXN10, IGSF9B, ZNF530, ARHGEF10L, PTK2B, CDC42SE2, KIF14, CRBN, ZNF189, KANSL1L,
SENP7, ACTR5, ENSG00000288000, PIGA, ZNF444, RINL, CTF1, ZBTB20, TBCD, SEC11A, KPNA5, ZER1, SEC23IP, HMCES, TIMMDC1, KCNT2, RFXAP, FES, PLA2G4A, ZDHHC21, EDARADD, B3GALNT1, PDGFRB, EVI5, SORBS3,
TAF4B, GDE1, RPS25, ZNF286A, ZNF808, ENSG00000284461, STK10, HNRNPA2B1, PRELID3B, AKR1B1, RAB6B, ZNF507, EPRS1, MIOS, CLINT1, OSTC, LINGO3, PHIP, SF3B5, RAD51, LAMP5, DNMT3A, LRRN1, P4HB, NLRC4,
CTSA, SLC35F5, HNRNPA0, DBI, SOD2, NASP, CPLANE1, MED13L, FKBP1B, PDLIM4, VPS4A, UBE4A, TP53INP2, KCNK2, ADGRF5, KCNF1, ZNF419, DHX34, DOCK9, ERGIC3, LPAR4, PDE3B, RRN3, GLT8D1, KBTBD2,
ZNF100, SLF2, SRCAP, TP53BP2, VSNL1, CCNA2, CDK5RAP2, DNAJB14, RGMA, DCAF1, DBP, NSUN3, KBTBD12, PEX11B, CAVIN2, UPP1, THAP1, TATDN3, SEC31A, ZFP37, CNTN5, CCT8, AAK1, CTNND1, LHFPL2,
CLIP4, UBE2B, YWHAZ, OLFML2B, MPZL1, DVL3, CEPT1, GNAZ, FAM120A, AP4B1, PRPS1, PNMA8A, SRM, VPS11, VAMP4, CLSTN3, ATPSCKMT, CLGN, GGPS1, TCP1, TUBGCP6, WNK2, TMTC2, PIAS2, CMBL,
ANXA11, ENSG00000290263, NT5C3A, PPP1R9A, RBAK, BCL11B, MEIS2, NSD3, ZC2HC1A, HPS3, KANSL2, CFAP36, RABL3, ATP1A2, RBMS1, SUCLG1, COXFA4L2, RNF227, SMIM7, KDM1A, MRPS18B, KHDRBS2, PIGO, YIPF5, PREX2,
HSPA4, WNK3, DDX18, ZC3HAV1, GRIN2A, SLC31A2, DDOST, RAB5IF, WRAP73, C4B, USP10, DUSP6, GRK2, ACAT2, RBM28, MYADM, ENSG00000286015, ARMC6, MRPS5, FZD10, PRELID1, GLMP, JAKMIP1, CAMK2B, ERF,
FAR2, API5, ALPL, CADM4, ACBD3, PDE4B, GLYAT, FANCA, EGLN2, RTF2, TEF, PPP1R21, SLC29A1, DCX, AASDHPPT, DNAJC12, ZNF516, CAT, SLC25A25, NIPA1, RNF220, M6PR, PRPF38B, TNFRSF1A, ARHGAP10,
FLRT2, PNPLA2, ZSCAN12, SCN9A, BLOC1S5-TXNDC5, TBR1, SLC41A1, PDE1C, HMGXB3, SCYL3, SLC2A13, ZNF207, NET1, GNL2, KCNJ8, DCUN1D4, DAXX, COX15, ENSG00000266086, SHISA7, HP1BP3, NOP2, CORO1A, INSM1, GLUD1,
MCTP1, CYFIP1, OSBPL5, SANBR, DNAJB6, KIAA0040, GAD1, SELENOT, GNL3, NDFIP1, AK5, PCDHA11, NAPA, ELOVL7, ENSG00000258529, TUT4, NSD2, ATF7IP, MARCKS, STAT5A, BIRC2, DSTN, LOC112694756, WDR17, LRFN5,
SPHK2, USP48, UNC5D, NUP37, CFAP54, RXRB, SERTAD3, ZNF177, PRICKLE2, RAB12, ENSG00000267022, PCDHA5, DSCAM, CEP104, MYCBP, CRISPLD2, DNAJA2, TMX2-CTNND1, TRIM2, ARMCX5-GPRASP2, UROD, GNA12, GLB1L3, PBX2, DYSF,
CMTM6, GMEB1, SNN, COG5, CPSF1, NES, PDGFRL, PHYHIPL, ENSG00000260914, POLR3K, RGL2, CBFA2T2, CRTC1, UTP11, BRD8, ABLIM1, SCG2, CCDC126, UBA6, SLC17A9, COMMD9, RILPL1, ENSG00000198211, ZFP91-CNTF, POSTN,
MTMR9, PDCD6, RMDN1, DUSP8, ZCCHC9, SRGAP2C, CNOT7, CADM2, ZFHX4, EPHA2, ITPRIP, GOPC, BTN3A2, DBN1, PDE1A, MTMR12, PRLR, LRRC32, KIFAP3, FAM222B, BTNL9, ZMYM3, CACNA1I, OTULINL, OGFOD3,
GFM2, ENSG00000285854, PCDHA3, CDCP1, ERGIC2, DYNLL2, TCTN3, IRS1, OLFM1, LUC7L3, BAZ1B, CDK12, MVP, MPP2, MLLT11, NCOR1, COG2, JAKMIP2, DDR2, CNOT2, SNAP23, TMOD2, STARD3, SIDT1, PTPN23,
DUSP19, DNAJC27, TMEM50A, FAM161A, ZFAND3, SAMD4A, ZFP36L1, RAPGEFL1, ZNF34, RNF14, ZNF670, SCAF11, IMMT, FEN1, ENSG00000288710, ATG2B, KIAA0319L, GATB, CENPE, ENPP4, ZNF737, DYNC1I1, GAB1, HID1, STX16,
SH2D3C, PRRG1, SNAP91, PPP3CB, B4GALT2, BBS1, ZBTB21, CCNA1, TRIM37, FAM163B, TICAM1, ENSG00000100101, RRM1, FOXG1, TGIF2-RAB5IF, DYNC1H1, ITGB5, ITGAV, LRP10, ADPRM, HERPUD1, COX14, SPTAN1, REEP3, CHST6,
SLC25A32, TCAP, ILF2, ENSG00000259900, SH2B3, ZBTB1, PIK3IP1, APOBEC3G, KIAA0513, AFAP1, GDAP1, RER1, TIMELESS, TRAF7, UIMC1, POU3F2, MTCL1, EDEM3, ERMP1, MX1, PSMD5, RARG, KIAA0825, MYO1C, RTKN2,
SNX21, KRT7, TNRC6C, ACSL4, EPHA3, CST2, SPAAR, CRNKL1, TNNT1, GPAA1, ATP8A1, RUNX1T1, PON2, CNNM4, RIMS1, SHISA5, ZFP14, NDRG3, ASDURF, C2CD5, NT5DC1, BUB3, NAP1L5, PRPSAP2, ZNF532,
AGK, URI1, NR2C2, ACTN2, GTF2I, MTX3, ZFHX2, UBA1, HES1, ZNF8, FLT4, ASPHD2, RCOR1, ABCB7, HCN3, GLI2, CCDC158, ADPGK, TSPAN13, SLC66A2, MRPL52, MAPK13, GABARAPL1, MKX, SRP54,
PLP1, DENND3, UBA3, AP5B1, PLAGL2, PAPOLG, BCAP29, C6orf132, BCAS2, ARHGEF3, UBXN10, UBE2Q1, ACER3, SLC6A6, FTO, PLTP, ATRNL1, MGRN1, PITPNM2, EID1, TARBP2, PEPD, SLPI, RPS6KA6, NDUFAF2,
PCDHGA3, FKBP7, KIF1A, SEMA4F, PPP1R10, CPLX2, WDR44, ENSG00000125695, TSC22D3, FZD2, ENSG00000285982, TRAM1, FBLN5, SLC6A11, TAF1A, DGKG, SLC9A3, ADGRF1, ZRANB2, CEP152, WDR7, STT3B, NSMAF, ARHGAP21, PLPP2,
ASB2, MAPK8IP3, NCKAP5, SUPT4H1, DOCK6, LMAN1, GOT2, CDC37, PRKD3, NKAIN2, CABIN1, HNRNPLL, ADAMTS3, LGMN, MAOB, AL161785.2, FGF13, GBA2, WDR83, NUMA1, SLC35E1, PER1, ATP6V0A1, CISH, FNBP1,
MCF2, LYST, VPS26B, PTPN21, SOX4, GNL1, TAF3, SLTM, ESRRG, RPL36A, RHOBTB2, KRIT1, NRGN, GMDS, PFKL, PITPNC1, DNMT1, GPS1, RDX, GIMAP1-GIMAP5, DNAJC6, SSBP3, CSNK1E, USP1, ASPH,
LIMK2, LLGL2, RANGAP1, NNT, EPHB1, EMILIN3, ADAM17, ADPRS, RFFL, DNM2, LRRC8A, ORC5, DHCR24, AMD1, NRF1, MEGF9, DVL1, RAD50, C1GALT1C1, ALS2, PMEPA1, RAB7A, GSN, C1QTNF3-AMACR, CRYBG3,
HECTD2, ENSG00000283782, FLT1, PLOD3, ATP2B2, OS9, LRRC8D, LRRC4C, PARP4, GPR3, PRKCG, FBXO3, TRIM67, ZNF558, PCCA, MBNL2, ENSG00000285253, HDGFL3, PDLIM5, C3, PRDM4, UQCRH, C1QTNF3, MCM4, WDCP,
ADAM22, DDX31, HENMT1, INA, RBM47, COQ3, EFNB2, LNPK, HTR1E, SNIP1, SETD1B, ACVR1B, HOGA1, DENND6A, RP2, CDO1, MS4A4A, NRP1, COG7, DNAI4, EXOC6, DNAJC3, NCAPH, CEP95, ITGA8,
ITGA2, GRK3, ENSG00000141979, SRSF11, BGN, ADGRA1, ABHD6, ATP5F1A, ZNF623, IMP3, CDK18, PLXNC1, CARHSP1, AMER3, SLC44A1, AMFR, NCAPG, PCDHGB7, DPAGT1, SELENOK, GATAD2B, MCM5, MSH2, FAM228B, SALL1,
TFCP2, BACE1, PPT2, SYNE1, GTF3C5, SRCIN1, ATF6, NCAN, ANKFY1, VAT1L, ZBTB16, BLOC1S5, IDE, CCSER1, BLOC1S2, EIF4E3, TBCE, SCCPDH, LRPPRC, CHD5, IFT80, RNF216, GAS7, WDR45B, ENSG00000284946,
GJC1, PER3, ARV1, ELP5, PSMD4, STAT4, KAZN, RAPGEF2, HECA, ARL8A, KDM6B, SMAD1, NAT10, IPMK, U2AF1L4, FAM169A, HNRNPL, ENSG00000250349, ACADVL, CTSB, DCAF8, C4orf54, ATOSB, MSRB1, LRRC7,
SEC63, RNF13, ACIN1, MRFAP1L1, NAA35, NRXN1, PTPRM, MAF1, RMDN3, CLSTN2, ILKAP, DZIP1, FAT3, ANGEL2, TAX1BP3, PSME3, BTG1, ARFGEF1, BMI1, POLB, SPIN1, MTNAP1, PLIN3, ABHD18, ARHGAP12,
PSD, TSPYL4, RBM41, LAPTM4B, HDAC9, ZNF830, DAP, ALDH9A1, HLA-DPA1, PPP4R3A, FBXO40, ZNF326, MAEA, GPN3, PHKB, SRPK1, MTHFD1, F13A1, GZF1, C1orf226, MRPS34, ROBO2, HBS1L, CHML, PHF21A,
SLC35F1, FAM32A, ALCAM, FSCN1, RAB3B, TERF2IP, KLHL5, SBF2, ACAA2, PCDHB10, WNT2B, HGF, RIPOR2, ARMH3, IGDCC3, CHPT1, ITSN2, VAV2, MERTK, MED15, KAT6A, RIOK3, TLN1, MAP7, TRIM33,
SLC16A7, INPP5B, TENT2, CRIPT, FITM2, RNF157, SYT7, SOS2, ZXDC, CDK14, ANAPC4, RABGAP1L, PSMG1, PKNOX2, SLC6A7, CELF2, CRABP1, KCNG1, FRYL, FBXO41, HS3ST4, CD24, CEP85L, PDS5A, ZFP28,
C18orf54, SYNJ2BP-COX16, SLC38A1, GET1, HARS2, MTOR, GSK3A, ETF1, SYNJ2, CHST12, SOX9, CYLD, MFGE8, SRBD1, VPS29, RWDD3, STIM1, GRN, PTTG1IP, POLDIP3, STXBP6, C8orf33, CORO1B, MTR, ZBTB41,
ITPR3, AKR1A1, LOC128125816, KRABD3, AGAP2, ACO1, TANC1, ACAD11, ITIH5, TNKS, ZNF776, CHLSN, ISCA2, SNX19, GNS, MAP3K1, NCKIPSD, RASGRP1, HACL1, NAF1, PLEKHA5, AP3M2, SGSM1, LMBRD2, CCSAP,
YIF1A, PRRC2B, RFC3, DCTN2, TUBE1, BMP2K, XPNPEP3, ZNF605, LRRC57, ZNF185, CFAP210, NEFH, ALKBH1, KCNJ2, BLOC1S4, BDH1, TRAP1, CPEB1, NTPCR, MBIP, KDM7A, STEAP1, SLC12A5, MARCHF7, ZNF672,
SNX12, STX2, DNAJB12, ZNF41, ZNF57, ZNF274, AOC3, STRN, UCHL1, KLHDC10, LRRTM3, FCHO2, OGFRL1, PCM1, EZH1, XYLT2, MYO1B, ZNF599, JADE1, SCD5, PCDH7, TUBB4A, THRA, TEFM, PSMB8,
C6orf89, NOM1, SCIN, MTMR7, QSOX2, RASEF, PBX3, PCTP, TIA1, ZNF462, MTX2, INPP5F, DHRS12, RSPRY1, TBCB, RBL1, ENSG00000258539, LEAP2, AKT2, AXL, GPHN, SVEP1, AMOTL1, TMEM87B, TNFSF12-TNFSF13,
GRIA4, TRAIP, CKAP5, VPS13B, DTNB, DCTN6, PPRC1, ATP1A3, SLU7, BCOR, RARRES1, ORC4, SETX, SFT2D2, PPOX, FAM204A, CDH13, SULT1A4, SNAP47, POLA1, VSIG1, ACAP2, ATP6V1H, PRODH, NADSYN1,
SZT2, FLNA, ELP6, ADRB1, COX6C, GTPBP3, WDR26, TLCD3A, CLIC5, MRPL39, SPTLC1, FMN1, DMWD, TSPYL1, ENPP2, SLC25A13, PLXNA2, ZNF684, GEMIN8, VPS8, KCND2, TRAPPC4, SERPING1, DEPTOR, AURKA,
PDPK1, COQ9, ASPNAT, XRCC6, USP35, MAL2, TRAF6, FAM171B, HMGCS1, CXXC5, EPS15L1, CBR1, SNX18, MCUR1, XRRA1, NUDT10, MOB3B, SEMA3C, RHOA, SLC15A4, NCAM2, DBR1, GPATCH3, ENG, SMIM15,
LDLRAP1, VAPB, IL27RA, FURIN, NPHP3-ACAD11, TBC1D4, DGLUCY, KLHL32, NAV2, NOVA1, IGSF8, RAB30, ADCY5, TLE1, NCOA4, FMNL2, STOML1, GTPBP1, ZNF436, IGFBPL1, KLHL20, XKR6, C8orf76, CAMK1G, MTF1,
CARD10, RPS17, TGS1, MLST8, SGO1, CNKSR2, CTDSP2, PPA2, MAST4, LIPG, CRCP, MYH7, ABCC1, SNTB2, CNTNAP1, CHCHD2, ZC3H13, ANKRD49, MRPL33, RCAN1, GRINA, AKAP10, KCNN4, FOXP4, NAGPA,
SLC61A1, NEIL2, RPS6KB1, TRAFD1, CYCS, GASK1B, THADA, DLGAP4, CAMTA2, RNF2, ARMC10, TENM2, RAB5B, MTMR11, RNPEPL1, TGIF1, TLE4, ENSG00000267059, DISP1, CUX2, KPNA6, NTN4, EFEMP1, RBPMS2, RAB3D,
ARFRP1, CHP1, MRPL20, RNF114, TAF1B, WWC1, SENP3-EIF4A1, RAB1B, GAL3ST3, KBTBD6, RGS20, FAM107A, ARAP3, OGT, LRP4, ATG2A, HAPLN4, ID2, HCCS, SLC12A4, MRTFA, FAM131A, CBL, SYMPK, CRLS1,
NNAT, ENSG00000285542, ARL6IP1, NOS1AP, GPR12, BLM, SPRTN, DDR1, SUB1, ATP5F1E, MAN2C1, PREB, NANS, PER2, SPTY2D1, MGAT2, UBR3, UBE2Z, SLC1A5, CCDC47, PTGDS, ALDH2, MTCH1, TRIM38, ENSG00000250424,
PRRX1, CENPL, KYNU, GOLPH3L, IRF2BP2, OPCML, DCLK2, MIDN, CNPY3, ST7L, RPS14, KDM4A, MKKS, BCKDHB, TRAPPC8, MYL12A, CELF5, TRAK2, OR2L13, SLC25A27, MRPL24, CEP192, USE1, MAPK10, TLL1,
EMP3, ID1, KDM4B, PRDM16, GALNT13, TCEAL4, KPNA4, EIF2AK1, ABI2, KAT6B, PARM1, EFNA1, ZNF362, DHX33, ZNF556, MTX1, ATE1, DAAM2, ZNF230, ZNF225, SPAG16, FAM120B, MPDU1, ANO8, PKM,
TIAL1, PSMD1, ANKS1B, KATNBL1, APTX, SKI, ARHGEF28, TMEM268, AFDN, SIRPA, ENSG00000254706, B4GALT3, UBE2G2, TEP1, SCP2, PWWP3A, CHTF8, CSNK1G1, XAB2, TMEM130, MTO1, ETV3, TMEM59, PRPF4, ROR1,
ZNF609, SERPINB9, WWP2, RANBP3L, TLCD5, SLC20A1, PTBP2, PPM1K, LRRC20, ZNF16, MASTL, UBL4A, SNRNP27, ATF6B, FBXL17, SUMO1, PPIP5K1, CHL1, RAPH1, PHACTR3, PPME1, CREB3L1, HNRNPAB, CHMP1B, CYP20A1,
GLOD4, SUPT5H, SREK1, SLC35H1, SF3B6, INTS1, ABCF2-H2BK1, FBXO28, KDM2B, DPYSL2, LOC128092246, FASTKD2, TMEM131L, CEP126, GPR37L1, TWF1, GBP4, DNTTIP2, CHD7, TLR4, MAN1A1, BRD10, BBC3, ELK3, KBTBD8,
C6orf62, KCTD16, GPR137C, DNM3, ZNF569, TET3, KCNA3, SNRPB2, GABRA4, DSC2, PHF14, SUPT7L, AGPAT3, ZSCAN25, HIPK3, PRDM5, ASTN2, RIMS2, CGNL1, ENSG00000289360, STK38, SEH1L, PEX3, GRK4, POMGNT1,
DTWD1, GOT1, ESRP2, VPS36, MAP3K2, DNASE1L1, ZC3H11A, CFAP263, ECI2, CRTC3, LRIF1, RECQL, CNTN1, GCN1, AGFG1, PM20D2, HMGCS2, SYT11, PGAP6, CDADC1, ATP6V0A2, EFCAB14, FBXO9, CLEC1A, ARFIP1,
REV3L, EFTUD2, LRCH3, ZNF440, POLR3B, GPATCH11, SLC33A1, NGEF, NECAP2, ASL, TNFRSF21, ERCC6L2, SPTB, CDH23, AHCYL2, FOXP2, UQCRC2, AK4, STMN1, QTGAL, CTNNBL1, TMEM92, KHDC4, GNB5, CRELD2,
EXT2, FOXC1, CPNE2, SPOPL, PCNP, ERBIN, RAB8A, SPARC, PINK1, NF1, NIFK, TOMM20, CCDC88C, ASXL3, RHOC, EFCAB7, DORIP1, TRAPPC2, ENO1, CYP1B1, ZNF180, THBS2, ENSG00000284341, SEMA7A, GRIA2,
SEPTIN8, GSPT2, RASA1, DKK1, MEF2C, DSN1, TFIP11, AREG, UQCRQ, HMGA2, MAML2, SF3A3, C1S, MYO9A, MAP4, TMX4, SP2, RYR3, SLC6A14, PGBD1, SNX25, COG6, MAD2L1BP, CDH12, GRIA1,
PRKCI, MEFV, PDIA6, TDRD7, ITM2C, PNPLA6, HHATL, HOOK3, SCYL1, NMD3, DDX23, NFKB2, ST6GALNAC1, SLC9A7, ASTN1, PPFIBP1, FBLN1, PAQR9, USP27X, C11orf98, ST6GALNAC3, YJU2B, ENSG00000284773, CDKL2, RPH3AL,
JPH1, WTAP, ARHGEF10, ENSG00000280893, FBL, MYLIP, ELOA, OLA1, KLHL23, PURA, PLXNA3, XIRP1, EMILIN1, THSD7A, RGP1, MYO18A, UBLCP1, TOM1L1, GPATCH4, ZNF114, DTX3L, CCDC138, FNIP1, UNC13A, HAUS3,
SRRD, HMGCLL1, TENM4, RETREG3, RAPGEF3, CD109, TSGA10, ATCAY, ENSG00000286098, BICD1, BTN3A1, PTK2, FBXL5, RPIA, HTR2A, ASH1L, FBLN7, CPED1, RGL1, NUP62, ENSG00000283321, MARVELD2, TGFBR1, FOCAD, DIS3L,
EEF1AKMT4-ECE2, NSF, ENSG00000285868, CANT1, PGRMC1, MKRN1, PREP, FBXL4, PEX12, STON2, TFG, ENSG00000283563, YPEL2, VPS13D, VEZT, SCN1A, APH1B, ZNF669, ZFAND2B, PDE8A, MAP3K3, CHORDC1, SEC22B, RAI14, ADAMTS10,
IPO8, GAD2, POLE3, EHD1, PRDM10, ENSG00000286235, SLC6A12, SKP1, PIP4K2C, CLIP2, SLC35D2, PCDHA2, BRIP1, LMTK3, CACNG8, FOXP1, ZNF536, ERICH3, HS6ST2, GTF2B, WDTC1, SMARCA1, ARHGEF25, PCDHA7, ZNF441,
EIF5A, CHSY3, BPGM, HSPA14, SRSF4, RABGGTB, ZDHHC7, ENSG00000258653, ENSG00000288591, ENSG00000264324, TMCC2, TTYH3, VAPA, LRIG1, GLS, TIGD2, SLC2A11, RSPO2, MICAL2, NTNG1, PCMT1, GID8, FLNC, ZNF559-ZNF177, NUDCD3,
HACD2, DHTKD1, NME7, GRAMD2A, ZNF836, RIC8A, BAG3, TMEM276, UGT8, BZW2, ZBED6, SLC2A3, CERCAM, XPO4, CALD1, SFT2D3, OSBPL3, ENSG00000284989, SSRP1, SLC25A22, PDS5B, DGKA, KNSTRN, STMN4, PLPP4,
ACVR1C, PPP3CA, CADPS2, PI4KA, DPYD, NDUFA10, PSIP1, TRAPPC10, MFSD8, PPWD1, SMYD3, N4BP2L2, OSBPL2, SLC9A6, DDX1, P3R3URF-PIK3R3, NRIP1, CREBBP, MIMS2, DDA1, C6orf120, ZNF385A, ENSG00000173867, RPS6KA1, ZNF415,
RBM5, MPV17, PIGS, SLC25A16, ANXA6, SPINDOC, STK4, NEDD9, GPCPD1, IRGQ, ST18, FAM50A, JAK2, ENSG00000260836, ZNF26, KCNMA1, ENSG00000285708, SNRNP70, SUMF2, GAP43, GALNT7, PTPN14, CBX5, PUS3, SPOUT1,
DIMT1, RPS21, PLCL1, UPF1, NIF3L1, SPRY4, DSTYK, SAFB, SOBP, KPNB1, KIF1C, DNAI7, PPIG, UBR5, C1orf115, RNF128, RBM24, RRAGC, KANK4, ARMC2, AFG2A, MYH9, GLO1, SLC25A3, KANSL3,
SLC4A8, RTN4, CINP, ENSG00000266302, AHCY, ZNF211, CDH11, SHB, PHTF2, RGS4, ERP44, SPTBN1, TMEM69, ESYT3, COG8, LIN7C, SLC3A2, ADAMTS12, PACSIN1, MYO5B, INTS3, AGTPBP1, ACTR2, ADAM28, DHX35,
PGPEP1, GEMIN5, ENSG00000284431, ENSG00000285404, KCNH2, HIF1A, PHF12, PLPPR4, MOG, PRMT2IP, MLH3, CERK, DARS2, PAK2, MED30, ESS2, LDB3, IMPACT, CACNA2D3, ATP5MC3, RGS3, AP2A2, ANKRD36C, PLRG1, LNX2,
ATP6V1A, PSMD2, HSD17B12, CSNK2A3, PECAM1, ZNF76, ENSG00000289503, ENSG00000287725, SRPK2, TIMP3, TTL, BNIP3, ZNF862, ZNF674, ZNF461, NRM, TNFRSF10A, SLC37A3, ENSG00000255508, EPS15, GPKOW, BAZ2A, PANX1, EXOC4, SYNRG,
SLC35A4, PCGF3, WIPF3, ENSG00000284057, POLR1B, PPP2R2C, FAM114A1, CTNNA2, FCGBP, TRAF2, TMX1, GPC3, AHCTF1, ABRAXAS2, GPR157, IGF2BP3, MAP3K4, SOX13, CEP43, NICN1, MAP2, RASA3, ARFGAP2, PTPRJ, KIAA1217,
EFR3B, PEA15, JPT2, EP300, MRGBP, OXR1, ABCC10, TUT7, LAMC3, SYNGR3, MAN2B2, HES5, TGFBRAP1, MRM3, DELE1, DENND5A, VAC14, FAM114A2, MYBPC1, ACSS2, BCL7B, GALNT17, TET1, PRMT2, BAG6,
ZNF514, AARS1, SLF1, RUNDC1, SPG21, FARP1, ARL6IP4, ARVCF, TEX264, ATP11A, SURF6, PDZD2, STC1, TRIP13, SLC17A7, SEM1, DCAF17, NDUFB11, PTCHD1, C1QBP, SEPTIN9, OAZ2, RIMBP2, TMEM141, PHF2,
USP40, SMAD4, DDX3Y, EBF1, FLOT2, CREG1, PYGO2, SHE, ZNF799, PATL1, EXOSC3, PPIF, KCTD6, FAXC, DUSP1, MRPS11, PRDX3, COA1, GOLGA7B, SPON2, UXS1, GCC2, OLR1, PHF8, TNFRSF10B,
RIC8B, ENSG00000285064, TSG101, PCDHGA12, LAMB1, NOLC1, ZNF358, ABRAXAS1, FSD1L, NLK, SH3BP4, COL1A2, DNAJC5, ITGB2, EDIL3, KAT8, PITRM1, DAPK1, SUSD5, ANKHD1, ATP5MK, CABP1, NHS, HPCAL1, EHMT1,
SLC43A2, BRAP, ENSG00000285000, LGR4, GALNT16, SHISA9, POLR2D, LRP12, PPP2R2D, IDH3B, TACC1, FAM107B, PPP1R3G, NRP2, PAQR8, SV2B, RABGGTA, YIF1B, KSR1, NAPB, PTPDC1, PARP2, TNIK, STS, MYCT1,
SIL1, WDR6, SDE2, TTYH2, TRNAU1AP, NPDC1, LGI1, CDCA4, AKR7A2, RGS5, PBXIP1, HLA-B, GPRIN1, PRKACB, STAT6, EIF4G2, SRGAP3, TWF2, TRIM26, BCAS3, DIS3L2, C2orf81, ZNF554, ZNF555, KLK10,
IFT81, ENSG00000267228, ZNF226, HEXA, HNRNPDL, RNF19B, SPRY1, SNCA, DHDDS, ENSG00000251537, ENSG00000285585, ACD, COL27A1, PTGES3, SYNE3, CFAP298-TCP10L, SLC25A11, SGCG, MAPT, SIN3B, RASSF4, NRAS, FNDC4, CIZ1, FEM1C,
PLEKHM1, ELMOD1, CCDC186, RTKN, GABRD, ZNF248, MAN1C1, ENSG00000203546, NAA38, IDH3G, SLC9A1, SMU1, LSS, AUH, NUDT12, CNDP1, IQGAP3, EPHA4, SPECC1L-ADORA2A, CKMT2, CSTF2, PNMA1, ATP6V1G2-DDX39B, IK, HEATR5B,
CADM3, ENSG00000259171, CDH7, VPS54, ZNF616, ACVR2A, VAMP3, ZNF844, FUBP3, RUFY3, MZT1, GNPTAB, DCUN1D5, CEP55, VIPR1, GPR83, PCDHB12, GPR179, ASAP2, BTF3, ADGRB3, GNAI2, SCFD1, ARIH1, PTPRT,
SEPTIN2, SPAG5, NUMBL, ENSG00000285444, SLC22A15, IMPA1, ZNF212, SHC3, MINDY3, PDE5A, FOXO1, SGPP2, AKIP1, ZKSCAN5, PXDC1, BEGAIN, MAGEE1, PCDHB16, GFPT2, LONRF2, GIGYF2, KLHL9, PSMC6, ZNF264, PARN,
HIRA, USP9Y, TFPT, BRINP2, KIF3C, NEMF, RNF217, BNIP2, TTC39B, TMEFF1, PPP2R5C, TBX20, AHCYL1, PHF13, TMEM8B, TOP2A, ISLR, REEP5, UBAP2L, ELOVL1, KDM3A, TOMM40L, HAUS6, GGA1, WAPL,
UACA, HCN4, PHPT1, XRN1, SYT3, KLF12, MED6, AASDH, SLC25A30, USP16, KPNA1, MYH10, TES, ICA1, GIT2, CDC123, NOL6, PEX1, ZBTB9, PAF1, PTER, SYNJ2BP, NUPR1, DNAH11, LAMP2,
VKORC1L1, PPP1R2B, CROT, GET3, AFF3, PPAT, ENSG00000283761, MRPS9, P2RY1, PLCD1, SLAIN2, LMNB2, SRSF5, ACSL6, VPS4B, DENND5B, HYOU1, ZFYVE26, CCDC107, EPB41L4A, CD151, APP, PNPT1, TOX2, FN1,
NFYA, SPTBN2, CIRBP, OR2L3, PRKAG2, TENT5C, MOB1A, LIMCH1, AKTIP, SYN2, BIN1, ZNF521, KRT18, ZNF891, ORMDL1, LRRC47, NR3C1, POMT2, GRAMD2B, RAB37, NDUFS6, F3, ENSG00000264058, PHAF1, TRIM44,
SMIM38, USH2A, UBE3A, DDX49, ABTB1, TSPAN3, FBRS, ZNF236, CTTNBP2NL, EIF4G3, RHEB, METTL14, GIPC1, ENSG00000281938, RPL41, ARHGAP26, FOLR1, CRYAB, PSEN1, ZNF738, STAM2, ZNF292, RHBDL3, KLHDC2, ZNF142,
RNF141, NEGR1, PIP5K1C, TDRD1, GRIK3, AAMP, EXOC2, SPSB1, OSGEPL1, UFD1, TRIO, RING1, ATAD2B, MAPDA, ADCY6, SCUBE1, FBXW5, STXBP1, SHANK3, TGDS, PXK, GATC, ITM2B, OSMR, TRMO,
SLC36A4, ARPC4, MEGF10, MSI2, ZNF141, BTG3, SNX2, SDCCAG8, HERC2, LTBP2, RNGTT, LRRC28, KATNAL1, MRPS28, HLF, SPMIP4, KIF6, DPYSL3, ARRDC4, SLC26A2, GABPA, COL5A2, TRAK1, SSR2, PDE12,
AASS, CCNB1, GDA, NLRX1, ARL5A, NEXN, SLC12A2, CCNL2, ZNF341, ELP1, YME1L1, RAP1A, ZNF746, REV1, AP1G2, FAM171A1, THRAP3, ANKRD33B, PIGN, OTUD6B, DLG2, ENSG00000258790, TOP2B, CHDH, SNX15,
ZNF174, ERCC6, INF2, C19orf53, KLHDC8A, CYTH3, TRAF4, ACADSB, SYNC, SAR1B, ALDH1L1, SMPD2, LAMA2, KSR2, ZNF154, IFI16, PYCR1, ENSG00000251357, ASPM, PNMA5, MRPS21, SH3RF1, PGM2, RRP7A, ALDH16A1,
THUMPD3, TIMM17B, CCP110, XKR4, TMEM243, G0S2, PGBD4, GGT7, CEP83, ZNF883, AMN1, DLGAP1, C1orf21, SCN4B, PPM1G, CCS, MPPED1, STRBP, SMAP1, PLEKHA2, TMEM109, CEP170, MIGA1, EGR1, FIS1,
PLXND1, IRAK3, ARHGEF33, TRMT10C, MRPL50, DNAJC1, ALOX5AP, KCNH7, BOD1L1, C2CD2, DIDO1, PJA1, UNC79, PSMA6, RNF181, ADGRE1, WNT9A, MAP2K6, GPR63, PCDHAC2, HNRNPM, ETFA, CHD1, PFKFB3, PPP1R12A,
MAN1A2, RPL36, LRRC23, IKZF5, SESTD1, HMBOX1, SPIDR, FILIP1L, HNRNPA3, TRIM56, BCAS1, GET1-SH3BGR, RTN4IP1, DDX46, ITPKB, NR2F2, AKAP5, SYT16, SWAP70, TMEM38B, COA4, TIPRL, HMGN3, CDS2, PTPN4,
ANKRD52, SQOR, TRIM9, EEIG1, SERAC1, UBR4, CHRM3, KRAS, BRINP3, CEP41, BDH2, ZNF638, SMAD5, HSDL1, GPT2, SYT14, HSDL2, CDT1, GDF10, PRKCE, ZNF45, NXPE3, ZDHHC2, KDM3B, ZNF639,
CDK2, SOCS7, COL5A1, NLRP1, SLC29A4, INTU, CCDC136, EMP1, SLC38A5, DUSP16, TEDC1, ISCA1, KDELR1, NUP62CL, SMIM14, ITGA1, SYT1, SLFN11, RAB22A, CACNA1D, RELA, TSLIG3B, NDUFS4, LRRC4, RPS3A,
ATM, CFAP91, ATP6V0E1, TANC2, MAPK8, RNPC3, UBAC1, DNAJC13, ABCA2, MRPL35, DCAF15, GIMAP5, MRPL2, THSD4, KCNJ3, NIPSNAP2, AP5M1, ARPC5L, OSBPL9, DHX8, GSR, GALNT1, CAPRIN2, SELPLG, LRCH4,
ARHGEF26, ZBTB10, ENSG00000263020, ZNF486, EDC3, NCS1, ELAVL3, AIMP1, ZNF607, NINL, TPT1, ENSG00000267261, PCDH11X, EPB41L3, NDC1, WDR46, ENSG00000267552, ITPKC, ZNF567, COLGALT1, RALYL, MRPL17, RETREG1, PDCD7, ENSG00000285130,
ITPR2, ZNF443, NABP1, CEP131, TRIM71, SLITRK3, ENSG00000285330, HSF2, GPRASP1, FAM135B, UNC5C, NIT2, IFT38, FNDC3A, PTX3, KLHL4, FSD2, ACTR3, LARP4, CHD3, DUSP3, APOE, MAP6, ZDHHC4, FABP7,
MFSD2B, PCDHA10, ETV6, NR3C2, RCBTB2, IGF2R, FBXO21, ENSG00000290230, CMTR1, AMPH, PTCH2, ME2, ENSG00000261147, EXD2, SMIM48, TAF13, SLC15A2, MDFIC, CXXC4, INTS10, LEPROT, PNMA3, DEPDC5, ALDOA, TMED5,
RCAN3, SLC4A10, TTC21B, RAB14, GFAP, MTRES1, NQO2, RBM25, PLXNA1, TRPM3, ZNF140, KLC1, SETD3, PFDN5, SLC26A4, GLT1D1, GALNT2, PMPCA, NKX6-1, PSRC1, ANAPC7, ATP1A1, NACC2, CELSR3, PLPP1,
CBX1, LDLRAD4, STON1, PIK3C2B, TKT, TMEM106B, PTGES3L-AARSD1, SCO1, THOC2, ZNF22, RYR2, ENSG00000289700, FNDC9, JAZF1, ZDHHC5, ESPL1, PCDHB4, SEC22C, S1PR3, TSR2, EHF, ENSG00000244255, TCERG1, NPAT, GPRASP3,
CNNM1, KBTBD11-OT1, ZNF821, NOS2, IDS, RPAP3, ADGRA2, ZNF804A, SLITRK2, ABCD2, KCNQ2, FKBP14, RB1CC1, CERS6, PIAS4, ABCA8, DNAJA3, MLLT1, RAB39A, ZNF121, YY1AP1, COL4A2, RNF4, CREBRF, NPTXR,
RAB11FIP4, UFSP2, ACOT7, RNF19A, EDN1, TMCC1, TRIM8, EXOSC4, CADPS, TPD52L2, ADSS2, CACUL1, TFAM, NUMB, MED23, SPTLC2, ENSG00000273398, KIF4A, GALNT3, PCGF5, ALB, ENSG00000264187, PMAIP1, MSL2, BRWD1,
IFIT1, SERPINE1, FXR2, RPL27, SCFD2, GPRC5B, LAMA3, TRO, NDUFV1, GDAP2, ENSG00000288564, RTN1, SLC12A7, CEP85, CCNY, PACS2, DSEL, PALM, DDX20, PLEKHH2, EXOC7, KBTBD11, BCL2L13, CCDC144A, GNG10,
C21orf91, COL12A1, MRTO4, BSN, SHMT1, ANKIB1, ZNF304, CNP, POLR2J2-UPK3BL1, MINPP1, ZNF420, ENSG00000256206, UBE2V2, SLC26A11, ZMIZ1, TBC1D32, PRPF18, SLC41A2, PCID2, EXOC5, MBD6, EDEM1, HCN1, BRI3BP, SF3B2,
SV2A, SGTA, HMGB3, ITPK1, EMC10, TMX2, KDM6A, TTC28, RNF113A, SYN1, WIZ, ENSG00000269693, DPP9, CDK2AP1, GPATCH8, FIBCD1, PRKCA, CDC42SE1, BTBD7, ITGB1BP2, CUL4A, EIF4E, DOCK5, ZNF501, SDC2,
EHD3, PPP2R1B, OPHN1, TBC1D25, EMC6, RCHY1, VPS33B, VPS50, C5orf22, EGFR, CHST2, SENP6, COX5B, NOL11, IKZF3, NDST1, C2CD3, GOLGB1, RAB31, ATP9A, RMDN2, GRPEL1, TMEM183A, ZMYM4, BCL7A,
GPR180, LYPLA1, GNG4, NLGN3, WASHC3, DOP1A, ACAD9, ELF4, PCDHA4, CSRP1, RANBP17, FTL, ATP10B, NAA15, SUZ12, TM7SF3, TPX2, TP53BP1, ARLN, ABCG2, VPS9D1, SMC1A, NIBAN1, NKAPD1, MRO,
ATG14, GUCY1A1, TMEM98, KIAA0319, KCNJ9, HDAC4, L1CAM, TPP1, PMS1, RGPD6, TUB, RHNO1, UFL1, POR, PPIL3, DDI2, ENTPD3, RNASEK, CEP135, IFNAR1, PABPN1, MRPL47, LRRC41, ULK2, ERBB3,
CENPI, BEND3, UBQLN1, YTHDC1, CDC37L1, YIPF3, ATR, EEF1E1-BLOC1S5, SMAP2, MRPL28, ZNF483, BRSK1, KIF5C, NTM, ILF3, IBTK, GGCT, MYT1, UTP14C, POM121C, ENSG00000144785, CMYA5, ZNF511, NEK4, IGLON5,
PRPF40A, HEPACAM, CCDC171, EIF5B, ADCY3, MAP2K1, FOXQ1, BPNT1, DUS4L-BCAP29, SP100, PPP1R37, LAPTM5, NEXMIF, ZFP90, YLPM1, SEMA3B, CPNE3, ZBTB11, NDRG1, RNF144B, CAPN15, C2CD4C, TMCO6, AJAP1, CEP57,
PGAP4, MALT1, KCNMB4, ADGRL3, FRRS1L, FXYD6-FXYD2, ZNF468, PLEKHO2, UCHL5, SPOP, RAB3A, ZNF749, DCLRE1A, SMG7, TMEM170B, BTBD6, ZNF518B, ZSCAN31, MIA3, CSRNP3, TMEM250, BRCC3, KLHL25, CMC2, EPB41

microRNA: hsa-miR-139-5p
